Organism: Mus musculus
Source: Mouse Genome Informatics, Mammalian Phenotype annotations of single-gene genotypes

Genes whose perturbation gives this phenotype (8):
- Igll1 (immunoglobulin lambda-like polypeptide 1): Igll1<tm1Cgn>/Igll1<tm1Cgn> PMID:1591779
- Vpreb1a: Vpreb1a<tm1Ilm>/Vpreb1a<tm1Ilm> PMID:10221657
- Pou2af1 (POU domain, class 2, associating factor 1): Pou2af1<tm1Rgr>/Pou2af1<tm1Rgr> PMID:16713566
- Rag2 (recombination activating gene 2): Rag2<tm1.1Mss>/Rag2<tm1.1Mss> PMID:12433370
- Btk (Bruton agammaglobulinemia tyrosine kinase): Btk<xid>/Btk<xid> PMID:3875649
- Wbp1l (WW domain binding protein 1 like): Wbp1l<tm2a(EUCOMM)Hmgu>/Wbp1l<tm2a(EUCOMM)Hmgu> PMID:31845480
- Blnk (B cell linker): Blnk<tm1Pjln>/Blnk<tm1Pjln> PMID:10591180; Blnk<tm1Dkit>/Blnk<tm1Dkit> PMID:12818163
- Serpini2 (serine (or cysteine) peptidase inhibitor, clade I, member 2): Serpini2<pq>/Serpini2<pq> PMID:16184191

Further genes annotated to more specific terms (88):
- Abl1 (Abl proto-oncogene 1, non-receptor tyrosine kinase)
- Aff1 (AF4/FMR2 family, member 1)
- Arid3a (AT-rich interaction domain 3A)
- Asxl1 (ASXL transcriptional regulator 1)
- Atm (ataxia telangiectasia mutated)
- Atp11c (ATPase, class VI, type 11C)
- Bcl2 (B cell leukemia/lymphoma 2)
- Bmf (BCL2 modifying factor)
- Card11 (caspase recruitment domain family, member 11)
- Ccnd3 (cyclin D3)
- Cd24a (CD24a antigen)
- Cd69 (CD69 antigen)
- Cd72 (CD72 antigen)
- Cd79a (CD79A antigen (immunoglobulin-associated alpha))
- Cd79b (CD79B antigen)
- Cdh17 (cadherin 17)
- Crebbp (CREB binding protein)
- Cxcl12 (C-X-C motif chemokine ligand 12)
- Cxcr2 (C-X-C motif chemokine receptor 2)
- Cycs (cytochrome c, somatic)
- Dck (deoxycytidine kinase)
- Dclre1c (DNA cross-link repair 1C)
- Dkc1 (dyskeratosis congenita 1, dyskerin)
- Dsg3 (desmoglein 3)
- Esr2 (estrogen receptor 2 (beta))
- Ewsr1 (Ewing sarcoma breakpoint region 1)
- Fes (Fes proto-oncogene, tyrosine kinase)
- Flt3 (FMS-like tyrosine kinase 3)
- Flt3l (FMS-like tyrosine kinase 3 ligand)
- Fnip1 (folliculin interacting protein 1)
- Fshr (follicle stimulating hormone receptor)
- Fzd9 (frizzled class receptor 9)
- Hax1 (HCLS1 associated X-1)
- Hspa9 (heat shock protein family A (Hsp70) member 9)
- Htra2 (HtrA serine peptidase 2)
- Ifng (interferon gamma)
- Igh (immunoglobulin heavy chain complex)
- Igh-J (immunoglobulin heavy chain, joining region)
- Ighm (immunoglobulin heavy constant mu)
- Igk (immunoglobulin kappa chain complex)
- Igk-J (immunoglobulin kappa chain, joining region)
- Igkc (immunoglobulin kappa constant)
- Ikzf1 (IKAROS family zinc finger 1)
- Ikzf3 (IKAROS family zinc finger 3)
- Il2 (interleukin 2)
- Il2rg (interleukin 2 receptor, gamma chain)
- Inpp5d (inositol polyphosphate-5-phosphatase D)
- Jak3 (Janus kinase 3)
- Kat6a (K(lysine) acetyltransferase 6A)
- Kmt2e (lysine (K)-specific methyltransferase 2E)
- Lrrc8a (leucine rich repeat containing 8A VRAC subunit A)
- Mgat5b (mannoside acetylglucosaminyltransferase 5, isoenzyme B)
- Mirc1
- Msi2 (musashi RNA-binding protein 2)
- Mtss1 (MTSS I-BAR domain containing 1)
- Myb (Myb proto-oncogene, transcription factor)
- Mzb1 (marginal zone B and B1 cell-specific protein 1)
- Nbn (nibrin)
- Nfkbia (nuclear factor of kappa light polypeptide gene enhancer in B cells inhibitor, alpha)
- Nudcd3 (NudC domain containing 3)
- Pdia6 (protein disulfide isomerase associated 6)
- Pfdn1 (prefoldin 1)
- Pik3ap1 (phosphoinositide-3-kinase adaptor protein 1)
- Pik3r1 (phosphoinositide-3-kinase regulatory subunit 1)
- Plcg2 (phospholipase C, gamma 2)
- Pnp (purine-nucleoside phosphorylase)
- Pole3 (polymerase (DNA directed), epsilon 3 (p17 subunit))
- Polg (polymerase (DNA directed), gamma)
- Prkdc (protein kinase, DNA activated, catalytic polypeptide)
- Ptpn2 (protein tyrosine phosphatase, non-receptor type 2)
- Rad50 (RAD50 double strand break repair protein)
- Relb (Relb proto-oncogene, NFKB subunit)
- Rnf8 (ring finger protein 8)
- Sgpl1 (sphingosine phosphate lyase 1)
- Sh3bp2 (SH3-domain binding protein 2)
- Siglecg (sialic acid binding Ig-like lectin G)
- Socs1 (suppressor of cytokine signaling 1)
- Son (Son DNA binding protein)
- Sox4 (SRY (sex determining region Y)-box 4)
- Spi1 (Spi-1 proto-oncogene)
- Ssbp2 (single-stranded DNA binding protein 2)
- St6galnac2 (ST6 (alpha-N-acetyl-neuraminyl-2,3-beta-galactosyl-1,3)-N-acetylgalactosaminide alpha-2,6-sialyltransferase 2)
- Syk (spleen tyrosine kinase)
- Tcf12 (transcription factor 12)
- Tcf3 (transcription factor 3)
- Tet2 (tet methylcytosine dioxygenase 2)
- Twsg1 (twisted gastrulation BMP signaling modulator 1)
- Xrcc6 (X-ray repair cross complementing 6)

Phenotype: abnormal pre-B cell morphology
any structural anomaly of the cells in the B lymphocyte lineage that have undergone VDJ rearrangement of the immunoglobulin heavy chain and are in the process of V-J rearrangement of the light chain: these cells express mu heavy chain on the cell surface
Identifier: MP:0002403
Synonyms: abnormal pre-B-cell morphology
Parent terms: is a abnormal B cell morphology
Child terms with annotated genes: increased pre-B cell number (29); decreased pre-B cell number (71)
